# Hypoplastic anemia

Organism: Homo sapiens
Source: Enrichr library DisGeNET
Set type: genes associated with a disease
Resource: https://www.disgenet.org

Genes (14):
CSF2, CSF3, EPO, G6PC3, IFNG, NBN, PRF1, RPL35A, RPS14, RPS17, SAMD9L, SBDS, TERT, TP53
